Organism: Arabidopsis thaliana
Source: Gene Ontology annotations
Aspect: biological process
Evidence codes: IEP expression pattern; IMP mutant phenotype

Genes annotated directly (3):
- SAP10 (stress-associated protein 10): acts upstream of or within, IMP PMID:21695274
- WAKL4 (wall associated kinase-like 4): acts upstream of or within, IEP PMID:16286448
- GLYI4 (Lactoylglutathione lyase / glyoxalase I family protein): involved in, IEP PMID:30483284

Further genes annotated to more specific terms (1):
ZAT11

GO term: response to nickel cation
Any process that results in a change in state or activity of a cell or an organism (in terms of movement, secretion, enzyme production, gene expression, etc.) as a result of a nickel cation stimulus.
Identifier: GO:0010045
Synonyms: response to nickel
Parent terms: is a response to metal ion
Child terms with annotated genes: cellular response to nickel ion (1)
